Organism: Homo sapiens
Source: miEAA, GO Annotations indirect mature

microRNAs (767):
hsa-let-7a-2-3p, hsa-let-7a-5p, hsa-let-7b-5p, hsa-let-7c-3p, hsa-let-7e-5p, hsa-let-7g-3p, hsa-miR-1-3p, hsa-miR-1-5p, hsa-miR-100-5p, hsa-miR-101-3p, hsa-miR-101-5p, hsa-miR-103a-3p, hsa-miR-105-5p, hsa-miR-106a-3p, hsa-miR-106a-5p, hsa-miR-106b-3p, hsa-miR-106b-5p, hsa-miR-10a-5p, hsa-miR-10b-5p, hsa-miR-1178-3p, hsa-miR-1185-5p, hsa-miR-1200, hsa-miR-1205, hsa-miR-122-3p, hsa-miR-122-5p,
hsa-miR-1233-5p, hsa-miR-1234-3p, hsa-miR-1237-3p, hsa-miR-124-3p, hsa-miR-1244, hsa-miR-1248, hsa-miR-1252-3p, hsa-miR-1255a, hsa-miR-1255b-5p, hsa-miR-125a-5p, hsa-miR-125b-5p, hsa-miR-126-3p, hsa-miR-126-5p, hsa-miR-1265, hsa-miR-1268a, hsa-miR-1268b, hsa-miR-1273h-5p, hsa-miR-1277-5p, hsa-miR-1279, hsa-miR-128-3p, hsa-miR-1283, hsa-miR-1285-3p, hsa-miR-1286, hsa-miR-1288-5p, hsa-miR-1289,
hsa-miR-129-5p, hsa-miR-1290, hsa-miR-1292-3p, hsa-miR-1303, hsa-miR-1304-3p, hsa-miR-1306-5p, hsa-miR-1307-3p, hsa-miR-130a-3p, hsa-miR-130b-3p, hsa-miR-132-3p, hsa-miR-1321, hsa-miR-133a-3p, hsa-miR-133a-5p, hsa-miR-133b, hsa-miR-135a-5p, hsa-miR-135b-5p, hsa-miR-137-3p, hsa-miR-138-5p, hsa-miR-139-3p, hsa-miR-139-5p, hsa-miR-140-3p, hsa-miR-140-5p, hsa-miR-141-3p, hsa-miR-142-5p, hsa-miR-143-3p,
hsa-miR-143-5p, hsa-miR-145-3p, hsa-miR-145-5p, hsa-miR-1468-3p, hsa-miR-146a-5p, hsa-miR-146b-5p, hsa-miR-1470, hsa-miR-147a, hsa-miR-149-3p, hsa-miR-149-5p, hsa-miR-1537-5p, hsa-miR-154-3p, hsa-miR-155-3p, hsa-miR-155-5p, hsa-miR-15a-5p, hsa-miR-15b-5p, hsa-miR-16-5p, hsa-miR-17-5p, hsa-miR-181a-5p, hsa-miR-181b-2-3p, hsa-miR-181b-3p, hsa-miR-181b-5p, hsa-miR-181c-5p, hsa-miR-181d-5p, hsa-miR-182-5p,
hsa-miR-1827, hsa-miR-184, hsa-miR-185-3p, hsa-miR-185-5p, hsa-miR-186-3p, hsa-miR-187-5p, hsa-miR-188-3p, hsa-miR-188-5p, hsa-miR-18a-3p, hsa-miR-18a-5p, hsa-miR-18b-3p, hsa-miR-18b-5p, hsa-miR-190a-3p, hsa-miR-1910-3p, hsa-miR-1915-3p, hsa-miR-1915-5p, hsa-miR-192-3p, hsa-miR-192-5p, hsa-miR-193a-3p, hsa-miR-193b-3p, hsa-miR-195-5p, hsa-miR-196a-3p, hsa-miR-196a-5p, hsa-miR-196b-3p, hsa-miR-196b-5p,
hsa-miR-197-3p, hsa-miR-1976, hsa-miR-199a-3p, hsa-miR-19a-3p, hsa-miR-19a-5p, hsa-miR-19b-1-5p, hsa-miR-19b-2-5p, hsa-miR-19b-3p, hsa-miR-200a-3p, hsa-miR-200b-3p, hsa-miR-200c-3p, hsa-miR-203a-3p, hsa-miR-203a-5p, hsa-miR-204-5p, hsa-miR-206, hsa-miR-20a-5p, hsa-miR-20b-3p, hsa-miR-20b-5p, hsa-miR-21-5p, hsa-miR-211-5p, hsa-miR-2110, hsa-miR-212-3p, hsa-miR-214-3p, hsa-miR-214-5p, hsa-miR-215-5p,
hsa-miR-216b-5p, hsa-miR-218-1-3p, hsa-miR-218-5p, hsa-miR-219a-5p, hsa-miR-219b-3p, hsa-miR-22-3p, hsa-miR-221-3p, hsa-miR-222-3p, hsa-miR-223-3p, hsa-miR-2276-3p, hsa-miR-2276-5p, hsa-miR-23a-3p, hsa-miR-23b-3p, hsa-miR-24-3p, hsa-miR-2467-3p, hsa-miR-25-3p, hsa-miR-2681-5p, hsa-miR-26a-2-3p, hsa-miR-26a-5p, hsa-miR-26b-5p, hsa-miR-27a-3p, hsa-miR-27a-5p, hsa-miR-27b-3p, hsa-miR-27b-5p, hsa-miR-28-5p,
hsa-miR-2861, hsa-miR-298, hsa-miR-29a-3p, hsa-miR-29b-3p, hsa-miR-29c-3p, hsa-miR-301a-3p, hsa-miR-301b-3p, hsa-miR-302a-3p, hsa-miR-302a-5p, hsa-miR-302b-3p, hsa-miR-302c-3p, hsa-miR-302d-3p, hsa-miR-302f, hsa-miR-3065-3p, hsa-miR-3065-5p, hsa-miR-30a-5p, hsa-miR-30b-3p, hsa-miR-30b-5p, hsa-miR-30c-1-3p, hsa-miR-30c-2-3p, hsa-miR-30c-5p, hsa-miR-30d-5p, hsa-miR-30e-3p, hsa-miR-30e-5p, hsa-miR-3122,
hsa-miR-3123, hsa-miR-3133, hsa-miR-3135b, hsa-miR-3136-3p, hsa-miR-3137, hsa-miR-3138, hsa-miR-3140-5p, hsa-miR-3144-3p, hsa-miR-3150a-3p, hsa-miR-3150b-3p, hsa-miR-3153, hsa-miR-3157-3p, hsa-miR-3157-5p, hsa-miR-3161, hsa-miR-3162-3p, hsa-miR-3163, hsa-miR-3165, hsa-miR-3167, hsa-miR-3174, hsa-miR-3178, hsa-miR-3183, hsa-miR-3187-5p, hsa-miR-3190-5p, hsa-miR-3191-5p, hsa-miR-3194-3p,
hsa-miR-3198, hsa-miR-320a-3p, hsa-miR-320b, hsa-miR-323b-3p, hsa-miR-324-3p, hsa-miR-326, hsa-miR-329-3p, hsa-miR-330-3p, hsa-miR-330-5p, hsa-miR-331-3p, hsa-miR-335-5p, hsa-miR-338-3p, hsa-miR-33a-5p, hsa-miR-33b-5p, hsa-miR-340-5p, hsa-miR-342-3p, hsa-miR-34a-5p, hsa-miR-34c-5p, hsa-miR-3605-5p, hsa-miR-3609, hsa-miR-3612, hsa-miR-3613-3p, hsa-miR-3614-3p, hsa-miR-3614-5p, hsa-miR-3616-5p,
hsa-miR-362-5p, hsa-miR-3621, hsa-miR-3622a-3p, hsa-miR-3622b-3p, hsa-miR-3622b-5p, hsa-miR-3652, hsa-miR-365a-3p, hsa-miR-365b-3p, hsa-miR-3662, hsa-miR-3663-5p, hsa-miR-3664-3p, hsa-miR-3666, hsa-miR-3677-5p, hsa-miR-3679-5p, hsa-miR-3680-3p, hsa-miR-3685, hsa-miR-3688-3p, hsa-miR-3689a-3p, hsa-miR-3689b-3p, hsa-miR-3689c, hsa-miR-3691-3p, hsa-miR-3691-5p, hsa-miR-3692-3p, hsa-miR-3692-5p, hsa-miR-3714,
hsa-miR-371a-5p, hsa-miR-371b-3p, hsa-miR-371b-5p, hsa-miR-372-5p, hsa-miR-373-5p, hsa-miR-374a-5p, hsa-miR-374b-3p, hsa-miR-374b-5p, hsa-miR-374c-5p, hsa-miR-375-3p, hsa-miR-376c-3p, hsa-miR-377-3p, hsa-miR-378a-3p, hsa-miR-378a-5p, hsa-miR-378b, hsa-miR-378c, hsa-miR-378d, hsa-miR-378e, hsa-miR-378f, hsa-miR-378h, hsa-miR-378i, hsa-miR-378j, hsa-miR-382-3p, hsa-miR-383-3p, hsa-miR-383-5p,
hsa-miR-3911, hsa-miR-3913-3p, hsa-miR-3913-5p, hsa-miR-3915, hsa-miR-3925-3p, hsa-miR-3925-5p, hsa-miR-3926, hsa-miR-3927-3p, hsa-miR-3927-5p, hsa-miR-3928-3p, hsa-miR-3929, hsa-miR-3936, hsa-miR-3978, hsa-miR-409-3p, hsa-miR-421, hsa-miR-422a, hsa-miR-423-3p, hsa-miR-423-5p, hsa-miR-4251, hsa-miR-4252, hsa-miR-4253, hsa-miR-4261, hsa-miR-4262, hsa-miR-4271, hsa-miR-4279,
hsa-miR-4280, hsa-miR-4282, hsa-miR-4284, hsa-miR-4286, hsa-miR-4287, hsa-miR-429, hsa-miR-4292, hsa-miR-4293, hsa-miR-4294, hsa-miR-4295, hsa-miR-4297, hsa-miR-4301, hsa-miR-4308, hsa-miR-4309, hsa-miR-4312, hsa-miR-4318, hsa-miR-432-5p, hsa-miR-4320, hsa-miR-4324, hsa-miR-4325, hsa-miR-4326, hsa-miR-4328, hsa-miR-433-3p, hsa-miR-4330, hsa-miR-4420,
hsa-miR-4427, hsa-miR-4430, hsa-miR-4433a-3p, hsa-miR-4438, hsa-miR-4452, hsa-miR-4454, hsa-miR-4469, hsa-miR-4477a, hsa-miR-4478, hsa-miR-4480, hsa-miR-4494, hsa-miR-449a, hsa-miR-449b-3p, hsa-miR-4503, hsa-miR-4505, hsa-miR-450a-1-3p, hsa-miR-450a-2-3p, hsa-miR-450b-3p, hsa-miR-450b-5p, hsa-miR-4514, hsa-miR-451a, hsa-miR-4520-3p, hsa-miR-4524a-5p, hsa-miR-4524b-5p, hsa-miR-4527,
hsa-miR-4530, hsa-miR-4537, hsa-miR-454-3p, hsa-miR-454-5p, hsa-miR-4540, hsa-miR-455-3p, hsa-miR-4635, hsa-miR-4638-3p, hsa-miR-4638-5p, hsa-miR-4639-3p, hsa-miR-4640-5p, hsa-miR-4643, hsa-miR-4649-3p, hsa-miR-4667-3p, hsa-miR-4668-5p, hsa-miR-4675, hsa-miR-4680-3p, hsa-miR-4685-3p, hsa-miR-4686, hsa-miR-4689, hsa-miR-4691-3p, hsa-miR-4691-5p, hsa-miR-4692, hsa-miR-4695-3p, hsa-miR-4695-5p,
hsa-miR-4698, hsa-miR-4703-3p, hsa-miR-4708-5p, hsa-miR-4711-3p, hsa-miR-4712-3p, hsa-miR-4718, hsa-miR-4719, hsa-miR-4720-3p, hsa-miR-4722-3p, hsa-miR-4722-5p, hsa-miR-4723-3p, hsa-miR-4724-5p, hsa-miR-4725-3p, hsa-miR-4726-3p, hsa-miR-4726-5p, hsa-miR-4728-5p, hsa-miR-4733-3p, hsa-miR-4734, hsa-miR-4735-3p, hsa-miR-4739, hsa-miR-4741, hsa-miR-4742-3p, hsa-miR-4747-3p, hsa-miR-4753-5p, hsa-miR-4756-5p,
hsa-miR-4757-3p, hsa-miR-4761-3p, hsa-miR-4762-3p, hsa-miR-4764-5p, hsa-miR-4768-3p, hsa-miR-4770, hsa-miR-4772-3p, hsa-miR-4775, hsa-miR-4783-5p, hsa-miR-4784, hsa-miR-4786-5p, hsa-miR-4793-5p, hsa-miR-4795-3p, hsa-miR-4795-5p, hsa-miR-4796-3p, hsa-miR-4800-5p, hsa-miR-4804-3p, hsa-miR-483-5p, hsa-miR-484, hsa-miR-485-5p, hsa-miR-487a-3p, hsa-miR-490-5p, hsa-miR-491-5p, hsa-miR-493-3p, hsa-miR-493-5p,
hsa-miR-494-3p, hsa-miR-495-3p, hsa-miR-496, hsa-miR-497-3p, hsa-miR-497-5p, hsa-miR-498-5p, hsa-miR-4999-5p, hsa-miR-499a-3p, hsa-miR-499b-3p, hsa-miR-499b-5p, hsa-miR-5000-5p, hsa-miR-5001-3p, hsa-miR-5003-5p, hsa-miR-5004-5p, hsa-miR-5007-3p, hsa-miR-5007-5p, hsa-miR-500b-5p, hsa-miR-501-5p, hsa-miR-5011-5p, hsa-miR-502-5p, hsa-miR-504-3p, hsa-miR-507, hsa-miR-5087, hsa-miR-5089-3p, hsa-miR-5089-5p,
hsa-miR-5093, hsa-miR-510-5p, hsa-miR-5100, hsa-miR-511-5p, hsa-miR-512-5p, hsa-miR-513a-5p, hsa-miR-515-5p, hsa-miR-5187-3p, hsa-miR-5189-5p, hsa-miR-518a-5p, hsa-miR-518c-5p, hsa-miR-5190, hsa-miR-519a-3p, hsa-miR-519b-3p, hsa-miR-519c-3p, hsa-miR-519d-3p, hsa-miR-519e-5p, hsa-miR-520b-3p, hsa-miR-520e-3p, hsa-miR-520g-3p, hsa-miR-520h, hsa-miR-524-5p, hsa-miR-526b-3p, hsa-miR-527, hsa-miR-539-5p,
hsa-miR-542-3p, hsa-miR-542-5p, hsa-miR-543, hsa-miR-544a, hsa-miR-544b, hsa-miR-548ae-3p, hsa-miR-548ag, hsa-miR-548ah-3p, hsa-miR-548ah-5p, hsa-miR-548ai, hsa-miR-548aj-3p, hsa-miR-548aj-5p, hsa-miR-548am-3p, hsa-miR-548aq-3p, hsa-miR-548at-5p, hsa-miR-548aw, hsa-miR-548ba, hsa-miR-548c-3p, hsa-miR-548e-5p, hsa-miR-548f-5p, hsa-miR-548g-5p, hsa-miR-548j-3p, hsa-miR-548m, hsa-miR-548q, hsa-miR-548s,
hsa-miR-548v, hsa-miR-548x-3p, hsa-miR-548x-5p, hsa-miR-550a-3p, hsa-miR-554, hsa-miR-557, hsa-miR-5581-3p, hsa-miR-5581-5p, hsa-miR-5582-3p, hsa-miR-5584-5p, hsa-miR-5585-3p, hsa-miR-5586-5p, hsa-miR-5589-5p, hsa-miR-5590-3p, hsa-miR-5690, hsa-miR-5693, hsa-miR-5698, hsa-miR-570-3p, hsa-miR-570-5p, hsa-miR-572, hsa-miR-573, hsa-miR-574-3p, hsa-miR-5787, hsa-miR-579-3p, hsa-miR-582-3p,
hsa-miR-584-5p, hsa-miR-585-3p, hsa-miR-590-3p, hsa-miR-592, hsa-miR-599, hsa-miR-607, hsa-miR-6071, hsa-miR-6072, hsa-miR-6077, hsa-miR-6085, hsa-miR-6088, hsa-miR-612, hsa-miR-6131, hsa-miR-615-3p, hsa-miR-616-5p, hsa-miR-619-5p, hsa-miR-625-3p, hsa-miR-627-3p, hsa-miR-627-5p, hsa-miR-628-5p, hsa-miR-630, hsa-miR-633, hsa-miR-637, hsa-miR-642a-5p, hsa-miR-644a,
hsa-miR-646, hsa-miR-6499-3p, hsa-miR-650, hsa-miR-6503-3p, hsa-miR-6503-5p, hsa-miR-6504-3p, hsa-miR-6505-5p, hsa-miR-6507-5p, hsa-miR-6508-3p, hsa-miR-6511a-5p, hsa-miR-6512-3p, hsa-miR-6513-5p, hsa-miR-6514-3p, hsa-miR-652-3p, hsa-miR-654-3p, hsa-miR-655-3p, hsa-miR-656-3p, hsa-miR-660-3p, hsa-miR-661, hsa-miR-664a-3p, hsa-miR-664b-3p, hsa-miR-665, hsa-miR-668-3p, hsa-miR-6720-5p, hsa-miR-6727-3p,
hsa-miR-6728-5p, hsa-miR-6733-5p, hsa-miR-6734-3p, hsa-miR-6736-3p, hsa-miR-6739-5p, hsa-miR-6741-3p, hsa-miR-6741-5p, hsa-miR-6744-5p, hsa-miR-6746-5p, hsa-miR-6747-3p, hsa-miR-6749-3p, hsa-miR-6750-5p, hsa-miR-6758-5p, hsa-miR-6759-3p, hsa-miR-6761-3p, hsa-miR-6763-5p, hsa-miR-6764-3p, hsa-miR-6764-5p, hsa-miR-6765-3p, hsa-miR-6769b-3p, hsa-miR-6771-3p, hsa-miR-6771-5p, hsa-miR-6773-3p, hsa-miR-6776-5p, hsa-miR-6777-3p,
hsa-miR-6778-3p, hsa-miR-6778-5p, hsa-miR-6779-5p, hsa-miR-6780a-5p, hsa-miR-6780b-5p, hsa-miR-6782-3p, hsa-miR-6785-5p, hsa-miR-6786-3p, hsa-miR-6787-3p, hsa-miR-6788-5p, hsa-miR-6789-3p, hsa-miR-6791-3p, hsa-miR-6791-5p, hsa-miR-6792-3p, hsa-miR-6792-5p, hsa-miR-6794-3p, hsa-miR-6796-3p, hsa-miR-6799-5p, hsa-miR-6808-3p, hsa-miR-6808-5p, hsa-miR-6810-5p, hsa-miR-6811-3p, hsa-miR-6812-3p, hsa-miR-6813-5p, hsa-miR-6816-3p,
hsa-miR-6817-3p, hsa-miR-6818-5p, hsa-miR-6822-5p, hsa-miR-6824-3p, hsa-miR-6825-3p, hsa-miR-6828-3p, hsa-miR-6829-3p, hsa-miR-6830-3p, hsa-miR-6831-3p, hsa-miR-6831-5p, hsa-miR-6836-3p, hsa-miR-6838-3p, hsa-miR-6839-5p, hsa-miR-6840-3p, hsa-miR-6841-3p, hsa-miR-6842-3p, hsa-miR-6843-3p, hsa-miR-6844, hsa-miR-6845-3p, hsa-miR-6846-3p, hsa-miR-6847-3p, hsa-miR-6848-3p, hsa-miR-6849-3p, hsa-miR-6853-5p, hsa-miR-6854-3p,
hsa-miR-6854-5p, hsa-miR-6856-5p, hsa-miR-6857-5p, hsa-miR-6858-5p, hsa-miR-6859-3p, hsa-miR-6860, hsa-miR-6862-5p, hsa-miR-6866-3p, hsa-miR-6867-3p, hsa-miR-6868-3p, hsa-miR-6869-5p, hsa-miR-6872-3p, hsa-miR-6873-3p, hsa-miR-6882-3p, hsa-miR-6883-3p, hsa-miR-6883-5p, hsa-miR-6884-5p, hsa-miR-6885-3p, hsa-miR-6886-3p, hsa-miR-6888-5p, hsa-miR-6890-3p, hsa-miR-6891-3p, hsa-miR-6892-3p, hsa-miR-6893-5p, hsa-miR-6894-5p,
hsa-miR-7-1-3p, hsa-miR-7-5p, hsa-miR-708-5p, hsa-miR-7106-5p, hsa-miR-7107-5p, hsa-miR-7110-3p, hsa-miR-7111-3p, hsa-miR-7113-3p, hsa-miR-7114-5p, hsa-miR-7151-3p, hsa-miR-7153-5p, hsa-miR-7154-3p, hsa-miR-7154-5p, hsa-miR-7155-3p, hsa-miR-7160-5p, hsa-miR-7161-3p, hsa-miR-744-5p, hsa-miR-766-3p, hsa-miR-769-3p, hsa-miR-769-5p, hsa-miR-770-5p, hsa-miR-7703, hsa-miR-7847-3p, hsa-miR-7849-3p, hsa-miR-7853-5p,
hsa-miR-7973, hsa-miR-7977, hsa-miR-8055, hsa-miR-8060, hsa-miR-8063, hsa-miR-8064, hsa-miR-8069, hsa-miR-8070, hsa-miR-8074, hsa-miR-8075, hsa-miR-8078, hsa-miR-8080, hsa-miR-8081, hsa-miR-8083, hsa-miR-8084, hsa-miR-8485, hsa-miR-873-5p, hsa-miR-874-3p, hsa-miR-875-5p, hsa-miR-876-5p, hsa-miR-877-3p, hsa-miR-877-5p, hsa-miR-887-5p, hsa-miR-888-5p, hsa-miR-889-5p,
hsa-miR-892a, hsa-miR-892b, hsa-miR-9-3p, hsa-miR-9-5p, hsa-miR-92a-3p, hsa-miR-92b-3p, hsa-miR-93-3p, hsa-miR-93-5p, hsa-miR-935, hsa-miR-937-5p, hsa-miR-938, hsa-miR-939-3p, hsa-miR-940, hsa-miR-942-3p, hsa-miR-9500, hsa-miR-98-5p, hsa-miR-99a-5p

microRNA set: cellular response to reactive oxygen species (GO:0034614)
